Disease: OPHTHALMOPLEGIA, EXTERNAL, WITH RIB AND VERTEBRAL ANOMALIES
Species: Homo sapiens
Database: Rat Genome Database disease ontology annotations
Description: This disease is characterized by congenital nonprogressive external ophthalmoplegia and ptosis, with torticollis and scoliosis developing during childhood. In addition, patients exhibit hypoplastic or missing ribs with fusion anomalies
Identifier: DOID:9003625
Synonyms: EORVA; external ophthalmoplegia with rib and vertebral anomalies; MYF5-RELATED CONDITION
Parent terms: is a ophthalmoplegia; is a Musculoskeletal Abnormalities
Evidence codes: IAGP association of genotype and phenotype

Genes annotated directly (1):
- MYF5 (myogenic factor 5): IAGP from ClinVar; IAGP from OMIM; IAGP from ClinVar PMID:25741868
